# ADP biosynthetic process

Organism: Xenopus laevis
Source: Gene Ontology annotations
Aspect: biological process
Evidence codes: IEA electronic annotation

The chemical reactions and pathways resulting in the formation of ADP, adenosine 5'-diphosphate.

Genes annotated directly: acts upstream of or within, IEA (8):
- ak1.L (adenylate kinase 1 L homeolog)
- ak1.S (adenylate kinase 1 S homeolog)
- ak2.L (adenylate kinase 2 L homeolog)
- ak2.S (adenylate kinase 2 S homeolog)
- ak3.L (adenylate kinase 3 L homeolog)
- ak3.S (adenylate kinase 3 S homeolog)
- ak4.L (adenylate kinase 4 L homeolog)
- ak4.S (adenylate kinase 4 S homeolog)

Identifier: GO:0006172
Synonyms: ADP anabolism; ADP biosynthesis; ADP formation; ADP synthesis
Parent terms: is a purine ribonucleotide biosynthetic process; is a purine ribonucleoside diphosphate biosynthetic process; is a ADP metabolic process
